Organism: Rattus norvegicus
Source: Gene Ontology annotations
Aspect: molecular function
Evidence codes: IBA biological aspect of ancestor; IEA electronic annotation; ISO sequence orthology; ISS sequence or structural similarity

Genes annotated directly (2):
- Chst11 (carbohydrate sulfotransferase 11): enables, ISO
- Chst15 (carbohydrate sulfotransferase 15): enables, IEA; ISS; IBA; ISO

GO term: N-acetylgalactosamine 4-sulfate 6-O-sulfotransferase activity
Catalysis of the reactions: n 3'-phosphoadenylyl sulfate + chondroitin 4'-sulfate = n adenosine 3',5'-bisphosphate + chondroitin 4',6'-bissulfate + n H+, and n 3'-phosphoadenylyl sulfate + dermatan 4'-sulfate = n adenosine 3',5'-bisphosphate + dermatan 4',6'-bissulfate + n H+.
Identifier: GO:0050659
Parent terms: is a sulfotransferase activity
